Organism: Homo sapiens
Source: Comparative Toxicogenomics Database

Marker or mechanism genes (11):
- PTHLH (parathyroid hormone like hormone): PMID 17625444
- TYMS (thymidylate synthetase): PMID 18281538
- SSTR2 (somatostatin receptor 2): PMID 17625444
- ATRX (ATRX chromatin remodeler): PMID 21252315
- SSTR1 (somatostatin receptor 1): PMID 17625444
- BAP1 (BRCA1 associated deubiquitinase 1): PMID 25231345
- BRAF (B-Raf proto-oncogene, serine/threonine kinase): PMID 17341847
- DAXX (death domain associated protein): PMID 21252315
- CDKN1B (cyclin dependent kinase inhibitor 1B): PMID 24185511
- SSTR3 (somatostatin receptor 3): PMID 17625444
- MEN1 (menin 1): PMID 21252315

Disease: Neuroendocrine Tumors
Identifier: MESH:D018358
